Organism: Caenorhabditis elegans
Source: Alliance of Genome Resources curated wild-type expression

Genes expressed here (2):
- cog-1 (Homeobox domain-containing protein): (Nematoda Life Stage, in situ reporter) PMID:12482710
- tat-6 (Phospholipid-transporting ATPase): (Nematoda Life Stage, in situ reporter) PMID:34746684

Structure: anterior spermathecal-uterine core cell
A syncytium cell that forms a plug in maturing spemathecal-uterine valve of anterior gonad arm.
Identifier: WBbt:0006868
Parent terms: is a spermathecal-uterine core cell; part of anterior spermathecal-uterine junction
